# GEMIN5

Organism: Homo sapiens
Source: Harmonizome dataset NURSA Protein-Protein Interactions
Set type: interacting protein
Association: protein-protein associations by co-occurrence of proteins in complexes recovered using IP-MS
Measurement: protein complex by immuno-precipitation followed by mass spectrometry

gem (nuclear organelle) associated protein 5. This gene encodes a WD repeat protein that is a component of the survival of motor neurons (SMN) complex. The SMN complex plays a critical role in mRNA splicing through the assembly of spliceosomal small nuclear ribonucleoproteins (snRNPs), and may also mediate the assembly and transport of other classes of ribonucleoproteins. The encoded protein is the snRNA-binding component of the SMN complex. Dysregulation of this gene may play a role in alternative mRNA splicing and tumor cell motility. Alternatively spliced transcript variants encoding multiple isoforms have been observed for this gene. [provided by RefSeq, Nov 2011] (NCBI Entrez Gene Database, 25929)

Genes (5):
NIPBL GTF2IRD1 GEMIN4 DDX20 SMN1

Link: http://www.ncbi.nlm.nih.gov/gene/25929
